# up Rapamycin vs Ctrl Exp2 MEFs (Mouse) [21659605]

Organism: Mus musculus
Source: Enrichr library SILAC Phosphoproteomics
Set type: proteins whose phosphorylation changes after a perturbation
Resource: http://amp.pharm.mssm.edu/lib/keacommandline.jsp

Genes (844):
Map4, Wdr48, Hdgfl2, Tom1, Uba52rt, Nars1, Cep131, Prkaa1, Ephb2, Plxdc2, Pramel11, Tsc22d4, Slc38a2, Triobp, Ralgps2, Ube2e3, Hcfc1, Rbm3, Erbin, Canx, Paxbp1, Atxn2, Kdm5c, Jmjd1c, Prrc2c,
Ptpn13, Pdxdc1, Rbm15b, Phc1, Ctnna1, C2cd5, Irs2, Tecpr2, Lig3, Med1, Ralgapa1, Trp53bp1, Rc3h1, Cdc42ep1, Cluh, Afap1l2, Raph1, Tlk2, Ric8b, Mepce, Bltp3a, Smtnl2, Trim28, Nufip2, Exosc5,
Slc4a7, Wwc2, Kcnh2, Vamp4, Fmn1, Rab11fip2, Parg, Mtss2, Cux1, Ppfibp1, Nrbp1, Dnajc2, Mllt1, Junb, Ogfr, Abi1, Etv6, Fxr1, Nacc1, Plekho2, Zfp395, Ndrg2, Rab11fip5, Top2b, Eef2k,
Osbp, Ubap2l, Senp7, Smarca5, Arhgap35, Phldb2, Prpf31, Supt6, Cavin2, Fn1, Utp15, Xrn2, Phf10, Mogat1, Sec31a, Phc2, Zmynd8, Pdlim7, Mprip, Ctr9, Heatr3, Lysmd1, Gnl3, Srpk2, Gigyf2,
Fam117a, Zc3h13, Ddit3, Smg6, Naca, Ncaph2, Atrx, Shroom2, Ndrg3, Thoc5, Stk3, Kansl1, Rrm2, Marcks, Rab7, Tfip11, Nr2f6, Gatad2b, Bop1, Hmgcs1, Abcc4, Tanc2, Mybbp1a, Mid1ip1, Cactin,
1110004F10Rik, Dusp16, Chd4, Srrm1, Mhrt, Mrtfb, Slc4a4, Crtc3, Wdr75, Dcp2, Fam234b, Gas7, Pbx2, Snd1, Atn1, Akap12, Eif4b, LOC100044766, Erc1, Ank2, Akt1, Fkbp15, Polr2a, Psip1, Fermt2,
Smpd3, Cast, Cad, Brwd1, Rictor, Gtpbp1, Mat2b, Kank1, Pml, Rapgef6, Zfpm1, Samhd1, Sphk2, Ephb3, Niban1, Myh10, Mief1, Map4k5, Bcl7c, Carhsp1, Mex3c, Tinf2, Gm11223, Kmt2b, Baz1b,
Mier1, Thrap3, Ccdc43, Jade3, Mia3, Rtn4, Zyx, Lmo7, Incenp, Ift38, Cby2, Rpl13, Tacc2, Eif4g1, Kdm5a, Arfgap2, Unk, Anks1, Arhgap5, Ncor2, Iqsec1, Tbc1d4, Snx1, Atf7ip, Gm10300,
Wiz, Palld, Nup153, Sap30, Smarcad1, Trip12, Pom121, Rnf113a1, Birc6, Scaf11, Rbm10, Ppip5k2, Caskin2, Fyttd1, Nup160, Sh3pxd2a, Nab2, Macf1, Bag3, Gm6988, Rnf19b, Tmpo, Cul4b, Ctps1, Tra2a,
Tab2, Ahnak, Cabin1, Golgb1, Bcas3, Dync1li1, Polr1g, Zmym4, Irf2bpl, Ranbp10, Nectin2, Dennd4c, Sacs, Camk1, Sun2, Srrm2, Gbf1, Gatad2a, Fryl, Rbmxl1, Ctnnd1, Mphosph10, Arhgef10, AU040320, Reps1,
Bcr, Erf, Atat1, Epn3, Atad5, Ptpn21, Kri1, Rgl2, Gtse1, Tasor, Tssk4, Gm9757, Trip10, Mcrip2, Phf2, Cald1, Pdlim1, Ssr1, Mark3, Scfd1, Apbb2, Cd2bp2, Tdrd3, Tiam1, Tnrc6b,
Ppp1r11, Nav1, Tfcp2l1, Ubxn7, Hdac1, 2310022B05Rik, Eif4ebp2, Tonsl, Ktn1, Ranbp3, Cdk1, Atf7, G3bp2, Otud5, Fam114a1, Foxk1, Edc3, Hmga1, Prr12, Itpr1, Srgap1, BC033915, Synj1, Niban2, Farp1,
Eef1d, Vwa5b1, Esyt2, Eef1b2, Sos1, Rps6ka1, Nsfl1c, Sh3pxd2b, Adamts2, Fam117b, Nherf1, Pwp1, Arhgef7, Naa10, Thoc2, Cdc37l1, Dock6, LOC100048559, Zcchc24, Chaf1b, Pbx1, Pkn2, Zc3hav1, Ppp2r5a, Hnrnpu,
Safb, Cacnb3, Abca17, BC031781, Mical1, Plec, Mfap1b, Eif5b, Rbm28, Son, Ptk2, Snx29, Map4k4, Syde1, Mcm3, Sptan1, Srsf10, Foxk2, Eif3g, 5730455P16Rik, Bcor, Plekhg3, Dennd2b, Acly, Zfp106,
Nipbl, Ppp2r5d, Smarca4, Usp36, Dennd4a, Spice1, Pcbp2, Zbtb1, Arhgap12, Scrib, Acaca, Srgap2, Dlg5, Slc12a6, Tfeb, Sack1h, Rpap3, Pacs1, Mki67, Cep170, Zdhhc5, Utp18, Pnisr, Hirip3, Ap3d1,
Taf1, Sirt2, Gorasp1, Lzts2, Fnbp4, Dido1, Zranb2, Cdyl, Sf3b2, Sntb2, Usp24, Gak, Npm3, Entrep3, Trio, Rb1, Patl1, Pgrmc2, Nes, Plcd1, Frs2, Ccnl1, Eif3f, Ranbp2, Slk,
Mib1, Tbc1d1, Cbx5, Dnmt1, Brd4, Bcl9l, Pgrmc1, Plk1, Cdk12, Mdn1, Rrbp1, Hells, Tle3, Ehd2, Dtl, Git1, Stt3b, Sfswap, Larp7, Bnip3l, Prkar2b, Lrch3, Clasp1, Pcif1, Gmps,
Rin2, Arfgef2, Bclaf1, Ppfibp2, Zbtb7a, Hdgf, Braf, Sin3a, Larp4b, Tns1, Prkab1, Nup98, Pcyt1a, Nfkb1, Arhgef2, Kif5b, Arid1a, Mtres1, Grb10, Ripor1, Ppp1r2, Synpo, Cnot12, Fcho2, Ppig,
LOC100048123, Shroom3, Lysmd3, Pdlim2, Sqstm1, Dgcr8, Ctnnb1, Steap3, Hmga2, Add1, Marcksl1, Ppp1ca, Wnk1, Nfatc4, Nolc1, Dkc1, Sorbs3, Fip1l1, MLL2, Epb41l1, Clk2, Acin1, Patj, Ube2o, Myl12a,
Dbr1, Gpalpp1, Luzp1, Upf1, Rnaseh2a, Iws1, Rab11fip1, Pdzd8, Pnn, Trappc12, Brf1, Eif3c, Nck2, Wdr44, Syne1, Lrrfip1, Akap11, Tusc2, Rabgap1l, Dnah2, Ncoa3, Gata6, Ier3, Rbm34, Znrf2,
Mtss1, Ccdc6, Atxn1, Sf1, Map2, Eif3a, Rffl, Zfp185, Filip1l, Megf11, Entr1, Cobll1, Kif23, Rif1, Dync1h1, Clip1, Znhit3, Itpr3, Srpk1, Prkar2a, Rabep1, Tnc, Ercc6l, Smn1, Syap1,
Usp34, Baiap2l1, Ltv1, Mycbp2, Arhgap32, Eps8l2, Dcaf6, Caap1, Herc1, Mdc1, Phf3, Dap, Dennd5a, Khdrbs1, Hid1, Myrf, Limk2, Bin1, Ube2j1, Anxa2, Cdc5l, Map1a, Polr3e, Bod1l, Nmt1,
Atp2b1, Kpna3, Morc2a, Eif4ebp1, Dbn1, Nfia, Fndc3a, Cdk16, Rrp8, Usp4, Psat1, Aak1, Ankhd1, Tns3, Nedd4l, Zfp644, Cd2ap, Nol8, Ddx21, Atg2b, Abcf1, Brd2, Tfe3, Hmgn1, Slc4a1ap,
Pdlim5, Emg1, Riok1, Tcof1, Rgl3, Hnrnpul2, Ahctf1, Prkci, Kif21b, Agfg1, Pds5b, Map1b, Nisch, Prpf38a, Itsn1, Rere, Rbmx, Mtor, Mef2a, Clns1a, Ehbp1, Pard3, Utp14b, Psmg1, Amotl2,
Nol7, BC037112, Ybx3, Dab2, Ptpn12, Ddx27, Larp1, Thumpd1, Zc3h4, Irf2bp1, Specc1, Cttn, Cdk13, Sipa1l1, Cgn, Prkg1, Msrb3, Slu7, Pcbp1, Fbxw9, Ddx42, Slc16a1, Fbxw8, Snx30, Strn3,
Palm, Srpra, Cdk11b, Myo18a, Rsl1d1, Dpysl2, Gon4l, Nucks1, Plekha7, Cdca3, Kdm6a, Eif3b, Afdn, Lin9, Tgs1, Pinx1, Micall1, Uba2, Uba1, Utp14a, Riok2, Jdp2, Aplf, Relch, Jpt2, Wdr91, Usp47,
Slc20a2, Ptk2b, Scaf1, Ankrd17, Zc3h8, Ptdss1, Tsc1, Rbm14, Add3, Kat7, Rbm17, Esf1, Palmd, Vcl, Gas2l1, Lsm14a, Ncam1, BC016423, Ddx54, Rps6kb1, Akt1s1, Bcl7b, Llgl1, Ppp1r13b, Dnm1,
Srp72, Prrc2a, Pip4p2, Ep400, Met, Gpn1, Nfic, Pfkl, Wapl, Tjp2, Meaf6, Flcn, Limd1, Rfc1, Cxadr, Mvb12a, Rabl6, Luc7l3, Sec16a, Arhgef17, Pcm1, Plekha6, Eed, Ibtk, Maf1,
Slc7a6os, Mff, Zeb2, Map7d1, Myo9b, Nop56, Ehmt2, Tcf20, Pdha1, Etl4, Arhgap17, Impact, Magi1, Bap1, Prkcg, Pum1, Oxsr1, Atxn2l, Ccser1, Clk1, Larp4, Ulk1, Sf3b1, Cttnbp2nl, Tmx1, Ppfia1,
Washc2, Afap1, Arvcf, Esrra, Fmr1, Bcl9, Sbno1, Nefm, Gtf2f1, Jmy, Dhx15, Ybx1, Zswim8, Npm1, Pdcd11, Cip2a, Wdr59, Cmtr1, Rbm39, Htatsf1, Bag6, Pkn1, Pakap, Cavin1, Ube2e2,
Stk10, Aatf, Ranbp9, Ssrp1, Senp3, Akap8, Prkcd, Alkbh6, Qsox2, Zmym3, Tmem237, Lima1, Ext1, Anapc4, Dnajc21, Mideas, Nucleolin, Rasal2, Atxn3, Med17, Pik3r4, Arhgap18, Mak16, Mark2, Phactr4,
Helz, Phldb1, Slc28a2b, Farp2, Rin1, Anks3, Crybg2, Tjp1, Vim, Aff4, Tmcc3, Eif5, Usp6nl, Mb21d2, Rreb1, Sgta, Top2a, Sptbn1, Lats1, Dot1l, Ppp1r10, Dock7, Rb1cc1, Rprd1b, LOC100045983,
Plekhm1, Lbr, Zc3h18, Atad2, Smarcc2, Gsk3b, Setd1a, Fmnl3, Zfp592, Hdac2, Rprd2, Atg2a, Slc33a1, Scarf2, Borcs6, Arhgap31, Ptges3, Prrc2b, Fxr2, Alkbh5, Frmd4b, Sap30l, Raf1, Kmt2a, Tox4,
Pip5k1c, Kirrel1, Prkd2, Huwe1, Fnip1, Usp9x, Rpl18a, Gprc5a, Zc3hc1, Aff1, Syne2, Foxc1, Svil, BC003940, Phf6, Kank2

Study: PMID:21659605
